Organism: Homo sapiens
Source: Human Phenotype Ontology gene annotations

Genes with this phenotype in their diseases (6):
- TRPV3 (transient receptor potential cation channel subfamily V member 3): isolated focal non-epidermolytic palmoplantar keratoderma (OMIM:616400, 2/2)
- DSP (desmoplakin): Carvajal syndrome (ORPHA:65282, very frequent)
- KDSR (3-ketodihydrosphingosine reductase): Erythrokeratodermia variabilis (ORPHA:317, frequent)
- GJA1 (gap junction protein alpha 1): Erythrokeratodermia variabilis (ORPHA:317, frequent)
- GJB3 (gap junction protein beta 3): Erythrokeratodermia variabilis (ORPHA:317, frequent); erythrokeratodermia variabilis et progressiva 1 (OMIM:133200)
- GJB4 (gap junction protein beta 4): Erythrokeratodermia variabilis (ORPHA:317, frequent)

Phenotype: Patchy palmoplantar hyperkeratosis
A focal type of palmoplantar keratoderma in which only certain areas of the palms and soles are affected.
Identifier: HP:0005588
Synonyms: Palmoplantar keratoderma, patchy; Patchy palmoplantar keratoderma
Parent terms: is a Palmoplantar hyperkeratosis
